RGS2 (Homo sapiens): relations recorded in curated interaction databases

RGS2 interacts with ADCY5 (BioGRID/HPRD) [PMID 12604604]; ADRA1A (HPRD) [PMID 15917235]; ADRB2 (BioGRID) [PMID 24561123]; ARFGAP1 (IntAct/BioGRID/HPRD) [PMID 16169070]; BBS10 (IntAct/BioGRID) [PMID 21900206]; BTN2A1 (HPRD) [PMID 16189514]; CALM1 (HPRD) [PMID 10747990]; CALM2 (HPRD) [PMID 10747990]; CALM3 (HPRD) [PMID 10747990]; CEP126 (IntAct/BioGRID) [PMID 21900206]; CHD3 (IntAct/BioGRID) [PMID 21900206]; CIAO1 (IntAct/BioGRID) [PMID 32296183]; CLTA (IntAct/BioGRID) [PMID 21988832]; COMT (IntAct/BioGRID) [PMID 21900206]; COPB1 (HPRD) [PMID 10982407]; COPB2 (BioGRID/HPRD) [PMID 10982407]; CRMP1 (IntAct/BioGRID) [PMID 21900206]; CTSB (IntAct/BioGRID/HPRD) [PMID 16169070, 21900206]; CUL4B (BioGRID) [PMID 28974581]; CYRIB (BioGRID) [PMID 33961781]; DDB1 (BioGRID) [PMID 25970626, 34041882]; DDR1 (IntAct/BioGRID/HPRD) [PMID 16169070, 21900206]; DUSP21 (IntAct/BioGRID) [PMID 21900206]; DYNLL1 (IntAct/BioGRID/HPRD) [PMID 16169070, 21900206]; EGFR (BioGRID) [PMID 11602604].
RGS2 interacts with EIF3E (IntAct/BioGRID) [PMID 17353931]; EIF3L (IntAct/BioGRID) [PMID 21900206]; EPHX1 (BioGRID) [PMID 33961781]; FBXO44 (BioGRID) [PMID 25970626, 33008920]; FZD5 (IntAct/BioGRID) [PMID 21988832]; GDE1 (BioGRID/HPRD) [PMID 10760272]; GIT1 (IntAct/BioGRID/HPRD) [PMID 16169070, 21900206]; GNA15 (BioGRID/HPRD) [PMID 12885252]; GNAI3 (BioGRID) [PMID 9079700]; GNAQ (BioGRID/HPRD) [PMID 9405622, 12885252]; GNAS (BioGRID/HPRD) [PMID 9794454]; H2BC12L (IntAct/BioGRID) [PMID 30021884]; HAUS5 (IntAct/BioGRID) [PMID 21900206]; HSPA8 (IntAct/BioGRID/HPRD) [PMID 16169070, 21900206]; IBTK (IntAct/BioGRID) [PMID 17353931]; IER3IP1 (IntAct/BioGRID) [PMID 21900206]; KBTBD7 (IntAct/BioGRID) [PMID 28514442, 33961781]; KLK8 (IntAct/BioGRID) [PMID 21988832]; LIG1 (IntAct/BioGRID) [PMID 21900206]; LRFN1 (IntAct/BioGRID) [PMID 16169070, 21900206]; LRRK2 (IntAct) [PMID 24794857]; MARCHF6 (IntAct/DIP/BioGRID) [PMID 25766235, 30425097]; MB (BioGRID) [PMID 33961781]; METAP2 (IntAct/BioGRID) [PMID 28514442, 33961781]; METTL18 (IntAct/BioGRID) [PMID 21900206].
RGS2 interacts with MIPOL1 (IntAct/BioGRID) [PMID 28514442, 33961781]; MON1A (IntAct/BioGRID) [PMID 21900206]; MSN (IntAct) [PMID 24794857]; MTUS2 (IntAct/BioGRID) [PMID 25416956, 25910212]; NINL (IntAct/BioGRID) [PMID 16189514, 28514442, 33961781]; NIPSNAP1 (IntAct/BioGRID) [PMID 16169070, 21900206]; NISCH (BioGRID) [PMID 33961781]; PPP1R9A (IntAct) [PMID 17464283]; PPP1R9B (HPRD) [PMID 17464283]; PRKCA (BioGRID/HPRD) [PMID 11063746]; PRKCB (BioGRID/HPRD) [PMID 11063746]; PRKCG (BioGRID/HPRD) [PMID 11063746]; PRKCSH (IntAct/BioGRID/HPRD) [PMID 16169070, 21900206]; PRKG1 (BioGRID/HPRD) [PMID 14608379]; PRKN (IntAct/BioGRID/HPRD) [PMID 16169070, 21900206, 32814053]; PTPN13 (IntAct/BioGRID) [PMID 28514442, 33961781]; RAB2A (IntAct/BioGRID) [PMID 21900206]; RABAC1 (IntAct/BioGRID) [PMID 21900206]; RAP1B (IntAct/BioGRID) [PMID 21988832]; REEP5 (IntAct/BioGRID) [PMID 21900206]; RIN3 (IntAct/BioGRID) [PMID 21900206]; RPS27A (DIP) [PMID 25766235]; SCN5A (IntAct/HPRD) [PMID 16169070]; SERPINA10 (IntAct/BioGRID) [PMID 28514442, 33961781]; STK26 (IntAct/BioGRID) [PMID 28514442, 33961781].
RGS2 interacts with STRIP1 (IntAct/BioGRID) [PMID 28514442, 33961781]; STXBP4 (IntAct/BioGRID) [PMID 28514442, 33961781]; TAF2 (IntAct/BioGRID) [PMID 28514442]; TFG (HPRD) [PMID 16169070]; TSPAN15 (IntAct/BioGRID) [PMID 21900206]; TUBB2B (IntAct/BioGRID) [PMID 21900206]; UBA52 (DIP) [PMID 25766235]; UBB (DIP) [PMID 25766235]; UBC (IntAct/DIP/BioGRID) [PMID 21900206, 25766235]; VPS29 (IntAct/BioGRID/HPRD) [PMID 16169070, 21900206]; WDR74 (IntAct/BioGRID/HPRD) [PMID 16169070, 21900206]; XRCC6 (IntAct/BioGRID) [PMID 21900206]; ZBTB48 (IntAct/BioGRID) [PMID 21900206]; ZNF579 (IntAct/BioGRID) [PMID 21900206]; ZYX (IntAct/BioGRID) [PMID 21900206].